ciliary epithelium
Homo sapiens, TISSUES (Jensen lab), knowledge channel; confidence from 1 to 5

The ciliary epithelium produces the aqueous humor of the eye.

Identifier: BTO:0001770
Parent terms: is a epithelium; part of lens
Aspect: BrendaTissueOBO

Genes annotated directly (1):
- CLNS1A (chloride nucleotide-sensitive channel 1A): confidence 4, UniProtKB-RC
